Organism: Homo sapiens
Source: Harmonizome dataset COSMIC Cell Line Gene Mutation Profiles
Set type: cell line
Association: gene-cell line associations by mutation of gene in cell line
Measurement: gene mutation by data aggregation

Genes (881):
ABAT ABCA12 ABCA13 ABCA2 ABCB1 ABCB11 ABCB5 ABCC2 ABCC8 ABCC9 ABCG1 ABHD1 ABI3 ABTB3 ACD ACOT11 ADA ADAM10 ADAM18 ADAM32 ADAMTS10 ADAMTS20 ADAMTSL2 ADAR ADCY2
ADCY4 ADCY5 ADCYAP1 ADGRB2 ADGRB3 ADGRE4P ADGRG4 ADGRL3 ADTRP AGBL1 AGBL4 AGBL5 AGL AGO1 AHDC1 AKAP9 AKT2 ALG1 ALG8 AMDHD2 AMER2 ANGPTL7 ANKRD17 ANKRD60 ANO10
ANO4 ANO5 ANO8 ANP32CP APBB1IP APLP1 APOBEC3B APOC3 ARF1 ARHGAP17 ARHGAP21 ARHGAP24 ARHGAP25 ARHGAP36 ARHGDIA ARHGEF25 ARHGEF38 ARHGEF40 ARID3A ARPP21 ARSG ASAP1 ASXL2 ATAD2B ATP12A
ATP13A1 ATP6V1B1 ATP7B ATRNL1 ATRX ATXN7L1 AUTS2 B3GALT1 B3GNT3 BCAN BCL10 BCL9L BCORL1 BICRAL BIN1 BLK BLNK BLTP1 BPIFB6 BRAF BRINP2 BRINP3 BROX BRSK1 BRWD3
BSN BTG4 BZW2 C3 CA3 CACNA1A CACNA1C CACNA1E CACNA1F CACNA2D3 CACNG2 CADM2 CADPS2 CAMK2B CARD11 CASD1 CCDC144CP CCDC158 CCDC159 CCDC47 CCDC88B CCDC97 CCR1 CCT6B CCT8L2
CD226 CD300A CDH11 CDH17 CDH26 CDH5 CDH8 CDIPT CDK8 CDKN1B CDKN2A CDRT15 CDX1 CEACAM7 CECR2 CELA3B CELSR1 CELSR3 CEMP1 CEP128 CHD6 CHD8 CHPF CHRNA3 CHST8
CIITA CISH CIT CKAP4 CLCC1 CLDN11 CLEC3A CLIP2 CLIP3 CLVS1 CMTR2 CNGA2 CNNM4 CNOT7 CNR2 CNTN6 COL12A1 COL20A1 COL5A3 COL6A3 COL9A3 COPS5 COPS7B CP CPN2
CPS1 CPT1A CPT1C CRB1 CREB3L1 CRIPAK CRMA CROCC CRTAM CRYBA2 CRYBG1 CS CSF2RB CSMD1 CSNK1G1 CTLA4 CTNNB1 CYP26B1 CYP2E1 CYP2J2 CYP4V2 CYTH4 DBH DCC DCHS1
DCLK2 DDX18 DDX25 DEFB1 DEFB115 DEFB119 DEK DELE1 DENND4A DENND5A DGKZ DHX37 DMD DNAAF5 DNAH1 DNAH10 DNAH11 DNAH14 DNAH17 DNAH5 DNAH7 DNAH8 DNAH9 DNAI4 DNAJC8
DPF3 DPH3P1 DPP10 DPYD DRC5 DSE DUOXA2 DUS3L DUSP13B DUSP2 DUSP8 DVL1 DYNC2LI1 DYSF E2F8 ECM1 EDEM1 EED EEF1AKMT3 EGF EHD4 EIF2AK1 EIF2D EIF4G3 ELAPOR2
ELF4 ELMO1 EME1 EMILIN1 EMILIN2 ENAM ENTPD5 EP300 EPB41L3 EPHA1 EPPK1 EPS8L3 ERBB2 ESPNL F8 FAM135A FAM170A FAM171A1 FAM181B FAM187B FAM47C FAT3 FBXL18 FBXL5 FBXL7
FBXO31 FBXW12 FCGBP FERMT2 FEZ2 FGF23 FHOD3 FKBP15 FLNB FLNC FMNL2 FOLH1 FOSL2 FOXP4 FRAS1 FREM3 FRMPD2 FRY FSCN3 FSTL5 FTCD FUT3 FUT9 GAB2 GABRA3
GABRG1 GABRQ GALM GALNTL5 GANAB GAP43 GAS2L2 GAS2L3 GATAD2B GCKR GCN1 GDI1 GDPD5 GFRAL GIMAP1 GIMAP5 GIMAP8 GK GLRA4 GMPPA GMPR GPAT3 GPR132 GPS1 GRB2
GRIA1 GRIA3 GRIK3 GRIN2A GRM8 GSE1 GTF3C3 GUCA1C GUCY1A1 GUCY2F HAUS5 HERC1 HERC2 HHLA2 HIPK2 HIPK3 HIPK4 HOXB13 HS2ST1 HS3ST3A1 HTR2C HTR5A HTT HYDIN IFT43
IFT80 IGSF1 IKBKE IKZF3 IL1RAPL2 IL6R IMPG2 INO80B INSL4 INSRR INTS11 IP6K1 IQCH IRF8 ITGA11 ITGA2B ITGA8 ITGAM ITGAV ITGB5 ITGB8 ITIH3 ITIH5 JCAD JPH2
KALRN KANK1 KASH5 KCNB2 KCNE1 KCNE3 KCNH5 KCNQ4 KCNS3 KCNT2 KIR3DL1 KIR3DL2 KIRREL3 KIT KLF3 KLHL13 KLHL6 KLHL8 KLRF1 KLRK1 KMT2A KMT2C KPNA2 KRT86 KRTAP5-7
KRTAP9-1 KRTAP9-3 KYNU L1CAM LAMA3 LAMA4 LAMA5 LAMB2 LAMB3 LAMC2 LEPR LILRA2 LILRA4 LILRB4 LIN7A LIPF LMNB2 LPA LRBA LRIG1 LRP1 LRP1B LRP4 LRRC15 LRRC43
LRRC4C LRRCC1 LTBP1 LUZP2 LYAR LYZL6 MAGEA10 MAGEA6 MAGEB1 MAGEB5 MAGEC3 MAGI1 MAK MAMDC2 MAP3K19 MARCHF11 MARCHF5 MC2R MED22 MEGF8 MERTK METRNL MFRP MGAM MGAT5B
MICAL3 MIER2 MKI67 MLIP MMP16 MOGAT2 MPP3 MPZL2 MRGPRX1 MRPL33 MRTFA MS4A14 MSI1 MSLN MTCL1 MTF1 MUC12 MUC16 MUC17 MUC4 MUC5AC MUC5B MUS81 MYBPC2 MYBPC3
MYCBPAP MYH1 MYH13 MYH14 MYH8 MYO10 MYO16 MYO3A MYO5B MYO6 MYOF NARS2 NAT2 NCKAP5 NDUFAB1 NEB NECTIN4 NEFM NF1 NFASC NHERF4 NHSL1 NIPBL NLRC3 NLRP3
NLRP4 NLRP7 NLRP8 NOMO2 NOS2 NOX4 NPAT NPBWR2 NQO1 NR4A2 NRG1 NT5E NUP54 OBSCN OLAH OPTC OR10A7 OR10G8 OR10H1 OR11G2 OR13J1 OR14A2 OR2M3 OR4A13P OR4C11
OR4C15 OR4D11 OR4K1 OR51T1 OR52E8 OR52H1 OR5B12 OR5D14 OR5F1 OR5H2 OR5L1 OR5M8 OR5P2 OR5P3 OR5W2 OR6C6 OR6N2 OR8H2 OTOGL OTUD4P1 P2RX3 P2RY11 PACC1 PAK1 PAN2
PANK1 PAPOLB PAPPA2 PARP15 PARP8 PAX4 PCDH10 PCDH17 PCDH18 PCDHAC1 PCDHB16 PCDHG@ PCDHGA1 PCDHGA2 PCDHGA7 PCDHGB4 PCLO PCM1 PCNT PCSK7 PDCD11 PDE4C PDHA1 PEAK1 PELP1
PFDN5 PFKL PGS1 PHACTR4 PHF21A PHLDB2 PHRF1 PI3 PIGK PIK3C2G PIK3R5 PIKFYVE PITPNM2 PITRM1 PKHD1L1 PKP4 PLCE1 PLXNA3 PNMA5 PNPLA5 PODN POGZ POLB POLRMT POM121C
POU2F1 PPAN-P2RY11 PPIE PPIP5K1 PPOX PPP1R12B PPP1R1B PPP2R2C PPP5C PRAMEF6 PRB2 PRDM16 PRKD2 PRKG1 PRPF19 PRR5 PRR5-ARHGAP8 PSEN2 PSMB5 PSMD12 PSMD8 PTCHD1 PTPN3 PTPRM PTPRT
PTPRZ1 PYGM PYM1 R3HCC1 RAD54B RADIL RAP1GAP RBL1 RBM26 RCN2 RELN RERE RGL4 RGN RGPD4 RGS14 RINT1 RIPK4 RNF213 ROS1 RP1 RP1L1 RPLP0 RPS6KL1 RPTN
RRM2B RSBN1L RTN2 RTN4R RUFY4 RYR1 RYR2 RYR3 S100A11 SAFB2 SAMD9 SARS1 SCG3 SCN10A SCN11A SCN7A SCN8A SCNN1G SCPEP1 SCRIB SDK1 SEC14L5 SEC16B SEC24B SEC24C
SELE SEMA3E SEMA4C SEMG2 SERPINB2 SETD4 SF3B1 SGSM1 SH3KBP1 SIGLEC7 SLC13A3 SLC16A7 SLC22A13 SLC22A15 SLC25A48 SLC26A4 SLC2A11 SLC30A3 SLC35B2 SLC35C1 SLC39A11 SLC39A12 SLC45A1 SLC49A3 SLC4A5
SLC4A7 SLC4A9 SLC52A3 SLC5A12 SLC5A5 SLC5A8 SLC6A13 SLC6A7 SLC9A4 SLCO2A1 SLCO6A1 SLMAP SMAD9 SMCR8 SMPD1 SMYD1 SNAP47 SNED1 SNX8 SON SORD SP100 SP140L SPAG17 SPATA20
SPIN2A SPOCK3 SPTA1 SPTAN1 SPTBN1 SRGAP3 SRRM2 ST8SIA3 STAP1 STAT2 STAT4 STK31 STRAP STX6 STXBP3 STYXL2 SUCNR1 SUGP1 SULT1C3 SULT1C4 SYCP1 SYNE3 SYNJ1 SYNM SYT12
SYTL2 TANC1 TANGO6 TAOK3 TAS2R8 TAT TBC1D2 TBC1D21 TCEAL7 TELO2 TENM1 TENM2 TEX11 TFRC TG TGFB2 THADA THBS3 THSD7B TIAM1 TIMP1 TIPARP TLK2 TLR7 TM2D1
TMC5 TMEM132B TMEM184C TMEM235 TMEM35A TMEM52B TMEM62 TMEM63C TNFRSF10A TNIK TNIP3 TNMD TNS3 TNS4 TOR3A TP53 TP73 TPP2 TRANK1 TRH TRIM21 TRIM32 TRIM46 TRIM54 TRIM6
TRMT1L TRMT2B TRMT44 TRPC3 TRPM2 TRPV2 TRPV4 TRPV6 TSHZ3 TSTD2 TTC28 TTC39C TTN TUBB6 TUBGCP6 TYROBP UBE2H UGGT1 UGT1A4 UGT2B28 UMODL1 UNC13C UNC79 UPF2 UQCRC1
USH2A USP10 VARS2 VIPAS39 VN1R2 VN2R1P VOPP1 VPS13D VWCE VWDE WASHC4 WDFY3 WDFY4 WDR49 WDR59 WDR62 WDR93 WFDC5 WHRN WNK3 WNT3 WRNIP1 XIRP2 XPNPEP3 XRRA1
YWHAG YY1AP1 ZBTB11 ZC3H7B ZDBF2 ZDHHC1 ZDHHC9 ZFP36L1 ZFR2 ZGLP1 ZIC1 ZIM3 ZNF19 ZNF223 ZNF275 ZNF366 ZNF441 ZNF462 ZNF493 ZNF502 ZNF530 ZNF565 ZNF709 ZNF74 ZNF75D
ZNF804B ZNF831 ZNF862 ZNF98 ZSWIM2 ZSWIM6

Set: COLO-783
